Structure: whole organism (part 3 of 26)
Species: Danio rerio
Database: Alliance of Genome Resources curated wild-type expression
Description: Anatomical structure that is an individual member of Danio rerio.
Identifier: ZFA:0001094
Synonyms: multi-cellular organism
Parent terms: is a anatomical structure
Child terms with annotated genes: male organism (1486); female organism (1711); compound organ (8916); embryonic structure (3546); organism subdivision (6641); anatomical system (9646); portion of organism substance (351); cell (3033)
Aspect: zebrafish anatomy
Further genes annotated only to more specific terms: 4514

Genes expressed here, continued:
- npm1b: (Segmentation:10-13 somites, RT-PCR) PMID:20197555; (Blastula:Oblong, RT-PCR) PMID:20197555; 35 more
- ppl: (Hatching:Long-pec, RT-PCR) PMID:31683705
- rnf14: (Gastrula:90%-epiboly, RNA in situ); (Cleavage:16-cell, RNA in situ); 32 more
- tecpr2 (tectonin beta-propeller repeat containing 2): (Larval:Day 6, RT-PCR) PMID:41298403; (Hatching:Long-pec, RT-PCR) PMID:41298403; 6 more
- pink1: (Segmentation:5-9 somites, RT-PCR) PMID:20600915; (Segmentation:5-9 somites, RT-PCR) PMID:20141529; 133 more
- mcm3l: (Blastula:Oblong, RT-PCR) PMID:25485507; (Pharyngula:Prim-5, RT-PCR) PMID:32267837; 17 more
- gm2a: (Hatching:Pec-fin, RNA in situ); (Cleavage:8-cell, RNA in situ); 32 more
- slc39a13 (solute carrier family 39 member 13): (Blastula:1k-cell, RT-PCR) PMID:21596156; (Larval:Day 5, RT-PCR) PMID:21596156; 36 more
- tagapb: (Hatching:Long-pec, RNA in situ); (Blastula:30%-epiboly, RNA in situ); 32 more
- plin2: (Blastula:256-cell, RNA in situ); (Cleavage:2-cell, RNA in situ); 33 more
- si:dkey-238i5.2: (Hatching:Long-pec, RNA in situ); (Pharyngula:High-pec, RNA in situ)
- alox5ap: (Larval:Protruding-mouth, RT-PCR) PMID:27219276
- ran: (Segmentation:5-9 somites, RNA in situ) PMID:26864484; (Zygote:1-cell, RNA in situ) PMID:26864484; 3 more
- alkal2b: (Larval:Protruding-mouth, RT-PCR) PMID:29078341
- gb:co360592: (Segmentation:26+ somites, RT-PCR) PMID:25139857
- zfand5b: (Pharyngula:Prim-5, RNA in situ); (Blastula:512-cell, RNA in situ); 32 more
- ercc5: (Blastula:30%-epiboly, RNA in situ); (Segmentation:1-4 somites, RNA in situ); 32 more
- acadl: (Larval:Day 6, RT-PCR) PMID:41783558; (Larval:Protruding-mouth, RT-PCR) PMID:41783558; 4 more
- nadk2: (Pharyngula:Prim-25, RNA in situ); (Blastula:256-cell, RNA in situ); 32 more
- appl1: (Zygote:1-cell, RNA in situ) PMID:18455989; (Gastrula:75%-epiboly, immunohistochemistry) PMID:18455989; 17 more
- cfap20: (Hatching:Long-pec, RT-PCR) PMID:36329026
- rab33ba: (Pharyngula:Prim-25, RT-PCR) PMID:30755680; (Zygote:1-cell, RT-PCR) PMID:30755680; 2 more
- foxa3: (Gastrula:Shield, RNA in situ) PMID:9683740; (Larval:Protruding-mouth, RT-PCR) PMID:16631158; 4 more
- adcy1a: (Larval:Day 5, RT-PCR) PMID:39347412; (Larval:Day 5, RT-PCR) PMID:37065761
- peli1a: (Zygote:1-cell, RT-PCR) PMID:30716445; (Gastrula:Bud, RT-PCR) PMID:30716445; 5 more
- keap1b: (Segmentation:10-13 somites, RNA in situ) PMID:18057000; (Segmentation:5-9 somites, RT-PCR) PMID:18057000; 6 more
- nlgn3a: (Gastrula:Germ-ring, RT-PCR) PMID:20063411; (Larval:Protruding-mouth, RT-PCR) PMID:20034102; 41 more
- yy1a: (Blastula:30%-epiboly, RNA in situ); (Blastula:Oblong, RNA in situ); 36 more
- golga5: (Segmentation:20-25 somites, RNA in situ); (Cleavage:32-cell, RNA in situ); 33 more
- il1b: (Larval:Protruding-mouth, RNA-seq) PMID:31271837; (Larval:Day 4, RT-PCR) PMID:39742930; 160 more
- pik3ca: (Pharyngula:Prim-5, RT-PCR) PMID:25144531; (Segmentation:14-19 somites, RT-PCR) PMID:25144531; 1 more
- fn1b: (Pharyngula:Prim-5, RT-PCR) PMID:29581525; (Larval:Protruding-mouth, RNA-seq) PMID:33105605; 1 more
- morn4 (MORN repeat containing 4): (Blastula:30%-epiboly, RNA in situ); (Cleavage:8-cell, RNA in situ); 32 more
- hbbe1.3: (Hatching:Long-pec, RT-PCR) PMID:40015014; (Hatching:Long-pec, RT-PCR) PMID:31792295; 3 more
- xpc: (Gastrula:75%-epiboly, RNA in situ); (Segmentation:14-19 somites, RNA in situ); 36 more
- spi1b (Spi-1 proto-oncogene b): (Larval:Day 6, RT-PCR) PMID:30329053; (Segmentation:14-19 somites, RT-PCR) PMID:19772888; 51 more
- lim2.4: (Juvenile:Days 30-44, RNA-seq) PMID:40649845
- dre-mir-736: (Hatching:Long-pec, RT-PCR) PMID:25189322
- osmr: (Larval:Protruding-mouth, RT-PCR) PMID:17640376; (Pharyngula:Prim-5, RT-PCR) PMID:17640376
- fbxl14a: (Gastrula:Shield, RNA in situ) PMID:19439512; (Pharyngula:Prim-5, RNA in situ) PMID:19439512; 1 more
- faimb: (Segmentation:5-9 somites, RNA in situ); (Gastrula:Germ-ring, RNA in situ); 8 more
- gpx2: (Larval:Day 5, RT-PCR) PMID:34111665
- cfdp1: (Gastrula:75%-epiboly, western) PMID:29107067; (Cleavage:4-cell, western) PMID:29107067; 48 more
- fmnl3: (Segmentation:1-4 somites, RT-PCR) PMID:23072729; (Cleavage:64-cell, RNA in situ) PMID:23072729; 34 more
- gclc: (Larval:Day 4, RT-PCR) PMID:22046393; (Larval:Day 4, RT-PCR) PMID:33514607; 2 more
- fcsk: (Gastrula:Shield, RT-PCR) PMID:21425872; (Cleavage:16-cell, RT-PCR) PMID:21425872; 4 more
- cln8: (Gastrula:Shield, RT-PCR) PMID:38763444; (Hatching:Long-pec, RT-PCR) PMID:38763444; 5 more
- plcd1a: (Larval:Protruding-mouth, RT-PCR) PMID:41393511; (Hatching:Long-pec, RT-PCR) PMID:28871129
- mpzl1l: (Zygote:1-cell, RNA in situ); (Cleavage:2-cell, RNA in situ); 36 more
- cnot8: (Blastula:Oblong, RNA in situ); (Gastrula:50%-epiboly, RNA in situ) PMID:25478689; 38 more
- spen: (Cleavage:8-cell, RNA in situ); (Cleavage:2-cell, RNA in situ); 32 more
- nlgn2a: (Blastula:Oblong, RT-PCR) PMID:20034102; (Cleavage:32-cell, RT-PCR) PMID:20034102; 49 more
- wu:fb71f10: (Segmentation:14-19 somites, RNA in situ); (Segmentation:5-9 somites, RNA in situ); 6 more
- ppp3cb: (Zygote:1-cell, RT-PCR) PMID:39987415
- rsrc1: (Segmentation:5-9 somites, RNA in situ); (Pharyngula:Prim-25, RNA in situ); 32 more
- f13a1a.1: (Larval:Day 4, RT-PCR) PMID:24223173; (Larval:Day 4, RT-PCR) PMID:21809079; 5 more
- gabra6b: (Larval:Day 5, RT-PCR) PMID:33979209; (Larval:Protruding-mouth, RT-PCR) PMID:33979209; 2 more
- mipa: (Segmentation:26+ somites, RT-PCR) PMID:21698120; (Larval:Days 7-13, RT-PCR) PMID:36697720; 3 more
- zgc:152891 (zgc:152891): (Pharyngula:Prim-5, RT-PCR) PMID:31662245; (Larval:Protruding-mouth, RT-PCR) PMID:27219276
- pdgfra: (Pharyngula:Prim-5, western) PMID:18264099; (Segmentation:20-25 somites, RNA in situ) PMID:28167492; 1 more
- grip2a (glutamate receptor interacting protein 2a): (Cleavage:2-cell, RNA in situ) PMID:20419147; (Pharyngula:Prim-5, RNA in situ) PMID:20419147
- sh3d19: (Gastrula:50%-epiboly, RNA in situ); (Pharyngula:High-pec, RNA in situ); 11 more
- itga8: (Larval:Protruding-mouth, western) PMID:28883094; (Larval:Day 5, western) PMID:28883094
- src: (Segmentation:5-9 somites, expression assay) PMID:23234507; (Blastula:Dome, expression assay) PMID:23234507; 27 more
- hs3st1: (Segmentation:14-19 somites, RNA in situ) PMID:17075882; (Cleavage:2-cell, RNA in situ) PMID:17075882; 1 more
- fkbp5: (Larval:Days 14-20, RT-PCR) PMID:36645087; (Larval:Days 7-13, RT-PCR) PMID:36645087; 11 more
- si:ch73-368j24.8: (Blastula:30%-epiboly, RNA in situ); (Blastula:Dome, RNA in situ); 32 more
- chrne (cholinergic receptor, nicotinic, epsilon): (Pharyngula:Prim-5, RT-PCR) PMID:26585318; (Larval:Protruding-mouth, RT-PCR) PMID:26585318; 7 more
- sc:d0835: (Gastrula:Shield, RNA in situ); (Blastula:Oblong, RNA in situ); 32 more
- otc: (Adult, RT-PCR) PMID:24465614; (Pharyngula:Prim-5, RT-PCR) PMID:23576614; 11 more
- dchs1b: (Blastula:1k-cell, RT-PCR) PMID:26160902; (Cleavage:4-cell, RNA in situ) PMID:26160902; 8 more
- vcla: (Pharyngula:Prim-25, RT-PCR) PMID:27578788
- il6: (Larval:Day 5, RT-PCR) PMID:39753095; (Larval:Day 5, RT-PCR) PMID:41051174; 53 more
- lims1 (LIM zinc finger domain containing 1): (Larval:Day 4, western) PMID:21670146; (Larval:Protruding-mouth, western) PMID:21670146
- fam20b: (Gastrula:90%-epiboly, RT-PCR) PMID:21901110; (Gastrula:Bud, RT-PCR) PMID:21901110; 21 more
- pim1 (Pim-1 proto-oncogene, serine/threonine kinase): (Larval:Protruding-mouth, RT-PCR) PMID:23300608; (Larval:Day 5, RT-PCR) PMID:23300608
- tusc3: (Blastula:High, RNA in situ); (Segmentation:5-9 somites, RNA in situ); 32 more
- mppe1: (Hatching:Long-pec, RNA in situ); (Segmentation:26+ somites, RNA in situ); 32 more
- npm1a: (Cleavage:8-cell, RT-PCR) PMID:20197555; (Segmentation:14-19 somites, RT-PCR) PMID:20197555; 36 more
- dact1: (Gastrula:Shield, RT-PCR) PMID:15539487; (Gastrula:50%-epiboly, RT-PCR) PMID:15539487; 9 more
- gli2a: (Segmentation:26+ somites, RNA in situ); (Pharyngula:Prim-5, RNA in situ); 14 more
- cry1a: (Pharyngula:Prim-15, RT-PCR) PMID:27614751; (Blastula:1k-cell, RT-PCR) PMID:27614751; 36 more
- gfus.3: (Gastrula:75%-epiboly, RNA in situ); (Gastrula:Shield, RNA in situ); 9 more
- dre-mir-26a-1: (Larval:Day 4, northern) PMID:22215807; (Zygote:1-cell, northern) PMID:22215807; 5 more
- antxr2a: (Cleavage:4-cell, RNA in situ) PMID:23201782; (Gastrula:Shield, RNA in situ) PMID:23201782; 4 more
- puraa (purine-rich element binding protein Aa): (Blastula:128-cell, RNA in situ); (Cleavage:2-cell, RNA in situ); 32 more
- rspo2: (Zygote:1-cell, RT-PCR) PMID:25448983; (Segmentation:5-9 somites, RT-PCR) PMID:25448983; 2 more
- vps37bb: (Gastrula:Shield, RNA in situ); (Cleavage:32-cell, RNA in situ); 32 more
- cdc42: (Gastrula:75%-epiboly, RT-PCR) PMID:20405038; (Zygote:1-cell, RT-PCR) PMID:20405038; 10 more
- opn1mw2: (Larval:Protruding-mouth, RT-PCR) PMID:28341548; (Larval:Protruding-mouth, RT-PCR) PMID:35269606; 9 more
- shrprbck1r: (Pharyngula:Prim-5, RT-PCR) PMID:20956555
- gsto1: (Pharyngula:High-pec, mass spec) PMID:29361160; (Larval:Day 4, mass spec) PMID:29361160; 9 more
- tbc1d9 (TBC1 domain family, member 9 (with GRAM domain)): (Segmentation:1-4 somites, RNA in situ); (Segmentation:10-13 somites, RNA in situ); 1 more
- mcidas: (Pharyngula:Prim-5, RT-PCR) PMID:26778655
- trim35-28: (Pharyngula:Prim-5, RNA in situ) PMID:32398256; (Larval:Day 5, RNA in situ) PMID:32398256; 4 more
- grna: (Gastrula:Bud, RT-PCR) PMID:16277664; (Gastrula:Shield, RT-PCR) PMID:16277664; 56 more
- colec12: (Segmentation:1-4 somites, RT-PCR) PMID:22001438; (Blastula:1k-cell, RT-PCR) PMID:22001438; 29 more
- smarcb1b: (Zygote:1-cell, RNA in situ); (Cleavage:16-cell, RNA in situ); 32 more
- sybu: (Cleavage:8-cell, RNA in situ) PMID:20150281; (Zygote:1-cell, immunohistochemistry) PMID:20150281; 3 more
- gnb5b: (Pharyngula:Prim-5, RT-PCR) PMID:22096073; (Segmentation:10-13 somites, RT-PCR) PMID:22096073
- foxi1: (Gastrula:Shield, RNA in situ) PMID:22595677; (Hatching:Long-pec, RT-PCR) PMID:27754889; 1 more
- apoc2: (Larval:Protruding-mouth, RT-PCR) PMID:16631158; (Adult, RT-PCR) PMID:16631158
- bin1b: (Hatching:Long-pec, RT-PCR) PMID:24549043; (Segmentation:14-19 somites, RT-PCR) PMID:24549043; 4 more
- rest: (Blastula:Dome, RNA in situ) PMID:20122919; (Segmentation:14-19 somites, RNA in situ) PMID:20122919; 22 more
- tpgs1: (Pharyngula:Prim-15, RNA in situ); (Blastula:High, RNA in situ); 32 more
- zcchc17: (Segmentation:26+ somites, RNA in situ); (Blastula:Oblong, RNA in situ); 32 more
- hsd17b12b: (Cleavage:4-cell, RT-PCR) PMID:22061621; (Blastula:1k-cell, RT-PCR) PMID:22061621; 33 more
- rlbp1a: (Larval:Day 5, RT-PCR) PMID:37263342
- rnd1b: (Adult, RT-PCR) PMID:15894457; (Blastula:Sphere, RNA in situ) PMID:23922899
- cavin4b: (Larval:Protruding-mouth, RT-PCR) PMID:27294373; (Hatching:Long-pec, RT-PCR) PMID:27294373; 3 more
- gria2b: (Blastula:512-cell, RNA in situ); (Blastula:Oblong, RNA in situ); 69 more
- neb: (Juvenile:Days 30-44, RT-PCR) PMID:40649845; (Hatching:Long-pec, northern) PMID:22159874; 1 more
- ptp4a3a: (Gastrula:Shield, RNA-seq) PMID:34931244; (Larval:Day 4, northern) PMID:26846972; 8 more
- mmp16b: (Hatching:Long-pec, RT-PCR) PMID:22684036; (Pharyngula:Prim-5, RT-PCR) PMID:22684036; 4 more
- neu3.2: (Hatching:Pec-fin, RT-PCR) PMID:17708749; (Larval:Protruding-mouth, RT-PCR) PMID:17708749; 6 more
- aplnrb: (Gastrula:50%-epiboly, expression assay) PMID:24407481; (Gastrula:50%-epiboly, RNA in situ) PMID:25867923; 6 more
- plk4: (Segmentation:20-25 somites, RNA in situ) PMID:26150138; (Zygote:1-cell, RNA in situ) PMID:20625580; 5 more
- her7: (Blastula:Dome, RT-PCR) PMID:17703193
- cdv3 (CDV3 homolog): (Gastrula:Bud, RNA in situ); (Gastrula:Shield, RNA in situ); 4 more
- sele: (Cleavage:2-cell, RT-PCR) PMID:26473817; (Blastula:1k-cell, RT-PCR) PMID:26473817; 34 more
- hibch: (Hatching:Long-pec, RNA in situ); (Segmentation:14-19 somites, RNA in situ); 32 more
- crabp1a: (Larval:Protruding-mouth, RT-PCR) PMID:22619388; (Hatching:Long-pec, RT-PCR) PMID:22619388; 1 more
- brinp2: (Pharyngula:Prim-15, RT-PCR) PMID:25981450; (Pharyngula:Prim-5, RT-PCR) PMID:25981450; 12 more
- tuba5: (Hatching:Pec-fin, RNA in situ); (Cleavage:8-cell, RNA in situ); 32 more
- tekt1: (Larval:Protruding-mouth, RT-PCR) PMID:40243732; (Hatching:Long-pec, RT-PCR) PMID:40243732; 3 more
- riok3: (Pharyngula:Prim-15, RNA in situ); (Pharyngula:High-pec, RNA in situ); 2 more
- smarcc1a (SWI/SNF related BAF chromatin remodeling complex subunit C1a): (Larval:Day 5, RT-PCR) PMID:28753627; (Segmentation:20-25 somites, RT-PCR) PMID:28753627; 36 more
- mdc1: (Segmentation:26+ somites, RNA in situ); (Cleavage:16-cell, RNA in situ); 32 more
- ckma: (Larval:Day 4, mass spec) PMID:18212345; (Larval:Protruding-mouth, mass spec) PMID:18212345
- mir146a: (Adult, expression assay) PMID:27671199; (Larval:Days 7-13, RT-PCR) PMID:24112639; 3 more
- pcbp4: (Larval:Protruding-mouth, RT-PCR) PMID:32007595; (Blastula:Sphere, RNA in situ) PMID:32007595; 12 more
- tlr3: (Larval:Days 14-20, RT-PCR) PMID:16552074; (Larval:Days 14-20, RT-PCR) PMID:15829296; 122 more
- ska1: (Pharyngula:High-pec, RNA in situ); (Hatching:Long-pec, RNA in situ)
- gpt: (Larval:Day 4, RT-PCR) PMID:30199544
- casp2: (Cleavage:32-cell, RT-PCR) PMID:29791492; (Cleavage:8-cell, RT-PCR) PMID:29791492; 19 more
- adra2db (adrenergic, alpha-2D-, receptor b): (Larval:Day 5, RT-PCR) PMID:32209227
- cenpi: (Pharyngula:Prim-15, RNA in situ); (Blastula:512-cell, RNA in situ); 32 more
- cacna1ab: (Larval:Day 5, RT-PCR) PMID:19222870
- accs: (Cleavage:16-cell, RNA in situ); (Pharyngula:High-pec, RNA in situ); 32 more
- ubtfl: (Gastrula:90%-epiboly, RNA in situ); (Cleavage:16-cell, RNA in situ); 32 more
- avpr1aa: (Larval:Day 5, RT-PCR) PMID:24690524; (Pharyngula:Prim-5, RT-PCR) PMID:24690524; 9 more
- slc25a32a: (Blastula:256-cell, RT-PCR) PMID:22480165; (Cleavage:4-cell, RT-PCR) PMID:22480165; 31 more
- slc8a2a: (Zygote:1-cell, RT-PCR) PMID:17915033
- wdfy1: (Blastula:Oblong, RNA in situ); (Pharyngula:High-pec, RNA in situ); 32 more
- il13ra2: (Pharyngula:Prim-5, RT-PCR) PMID:17640376; (Larval:Protruding-mouth, RT-PCR) PMID:17640376
- cisd1: (Pharyngula:Prim-25, RNA in situ); (Blastula:Sphere, RNA in situ); 32 more
- shhb: (Segmentation:1-4 somites, RT-PCR) PMID:17318658; (Segmentation:10-13 somites, RT-PCR) PMID:17318658; 3 more
- catip: (Hatching:Long-pec, RT-PCR) PMID:24475127; (Blastula:Sphere, RT-PCR) PMID:24475127; 6 more
- ap3m2: (Adult, RT-PCR) PMID:23639161
- mtx2: (Cleavage:16-cell, RNA in situ); (Gastrula:50%-epiboly, RNA in situ); 33 more
- mpp7a: (Blastula:1k-cell, RNA in situ); (Hatching:Long-pec, RNA in situ); 32 more
- tap1: (Larval:Day 4, RT-PCR) PMID:28758957; (Larval:Days 7-13, RT-PCR) PMID:28758957; 1 more
- pax2b: (Larval:Day 6, RT-PCR) PMID:9671580; (Hatching:Pec-fin, RT-PCR) PMID:9671580; 16 more
- igf2b: (Gastrula:Shield, RNA in situ) PMID:24929032; (Blastula:30%-epiboly, RT-PCR) PMID:19759899; 137 more
- slit2 (slit homolog 2 (Drosophila)): (Gastrula:Shield, RNA in situ) PMID:11161558; (Hatching:Long-pec, RT-PCR) PMID:31711643; 5 more
- adgrf9: (Blastula:30%-epiboly, RT-PCR) PMID:25715737; (Blastula:Sphere, RT-PCR) PMID:25715737; 29 more
- atxn1l: (Larval:Protruding-mouth, RT-PCR) PMID:34768779; (Larval:Day 4, RT-PCR) PMID:34768779; 8 more
- stx17: (Cleavage:2-cell, RNA in situ); (Segmentation:1-4 somites, RNA in situ); 32 more
- gng12b: (Cleavage:4-cell, RT-PCR) PMID:19786091; (Blastula:High, RT-PCR) PMID:19786091
- larp6a: (Blastula:1k-cell, RT-PCR) PMID:32054660; (Blastula:128-cell, RNA in situ) PMID:32054660; 1 more
- zdhhc1: (Segmentation:14-19 somites, RT-PCR) PMID:26056731; (Cleavage:64-cell, RT-PCR) PMID:27235108; 18 more
- adgrb1b: (Hatching:Long-pec, RT-PCR) PMID:25715737; (Gastrula:Bud, RT-PCR) PMID:25715737; 23 more
- kcnh1a: (Cleavage:16-cell, RT-PCR) PMID:22927438; (Hatching:Long-pec, RT-PCR) PMID:22927438; 35 more
- lin7a (lin-7 cell polarity scaffold A): (Hatching:Long-pec, western) PMID:19759292; (Hatching:Long-pec, western) PMID:16109407
- ankle2: (Larval:Days 14-20, RT-PCR) PMID:37429068
- ifrd1: (Gastrula:50%-epiboly, RNA in situ); (Pharyngula:Prim-25, RNA in situ); 32 more
- ppp1cbl: (Pharyngula:Prim-5, RNA in situ) PMID:24040418; (Blastula:Sphere, RNA in situ) PMID:24040418; 3 more
- stxbp5a: (Hatching:Long-pec, RT-PCR) PMID:35226401
- itgbl1: (Blastula:256-cell, RT-PCR) PMID:32574800; (Blastula:High, RT-PCR) PMID:32574800; 40 more
- cebpd: (Larval:Protruding-mouth, RNA-seq) PMID:33105605; (Pharyngula:Prim-5, RT-PCR) PMID:34943942
- cyp26b1: (Blastula:256-cell, RT-PCR) PMID:25966166; (Blastula:Dome, RT-PCR) PMID:25966166; 40 more
- cmtm4 (CKLF like MARVEL transmembrane domain containing 4): (Gastrula:90%-epiboly, RNA in situ); (Cleavage:4-cell, RNA in situ); 32 more
- cspg4: (Zygote:1-cell, RT-PCR) PMID:32240230; (Segmentation:20-25 somites, RT-PCR) PMID:32240230; 12 more
- zgc:154075: (Pharyngula:Prim-5, RT-PCR) PMID:28871129
- si:ch211-79k12.1: (Blastula:256-cell, RNA in situ); (Segmentation:1-4 somites, RNA in situ); 32 more
- tpma (alpha-tropomyosin): (Hatching:Long-pec, RT-PCR) PMID:16107252; (Larval:Day 4, mass spec) PMID:18212345; 1 more
- phc2a: (Gastrula:50%-epiboly, RNA in situ) PMID:29985950; (Blastula:30%-epiboly, RT-PCR) PMID:17703193; 3 more
- syngap1b: (Blastula:Oblong, RT-PCR) PMID:25882707; (Segmentation:5-9 somites, RT-PCR) PMID:25882707; 35 more
- zic2a: (Blastula:30%-epiboly, RNA in situ) PMID:23937294; (Blastula:Sphere, RNA in situ) PMID:23922899
- bmb: (Larval:Day 5, RNA-seq) PMID:40217412
- lratd2b: (Gastrula:90%-epiboly, RNA in situ); (Pharyngula:Prim-5, RNA in situ); 32 more
- slc34a1a: (Larval:Days 7-13, RT-PCR) PMID:23236130; (Larval:Days 7-13, RT-PCR) PMID:24906371
- ugt1b3: (Adult, RT-PCR) PMID:24728488
- rictorb (RPTOR independent companion of MTOR, complex 2b): (Pharyngula:Prim-15, RT-PCR) PMID:17222402; (Hatching:Long-pec, RT-PCR) PMID:17222402; 3 more
- glra3: (Blastula:512-cell, RT-PCR) PMID:30323738; (Blastula:1k-cell, RT-PCR) PMID:30323738; 49 more
- arhgef3l (Rho guanine nucleotide exchange factor (GEF) 3, like): (Pharyngula:Prim-5, RNA in situ); (Blastula:128-cell, RNA in situ); 32 more
- si:dkey-197c15.6: (Segmentation:14-19 somites, RNA in situ); (Segmentation:5-9 somites, RNA in situ); 32 more
- zdhhc8a: (Pharyngula:Prim-5, RT-PCR) PMID:26056731; (Gastrula:Shield, RT-PCR) PMID:26056731; 2 more
- map4k3b: (Blastula:Oblong, RNA in situ); (Gastrula:75%-epiboly, RNA in situ); 32 more
- upf3b: (Cleavage:64-cell, RNA in situ); (Blastula:Sphere, RNA in situ); 39 more
- zgc:66443: (Hatching:Pec-fin, RNA in situ); (Gastrula:75%-epiboly, RNA in situ); 32 more
- col11a2: (Gastrula:75%-epiboly, expression assay) PMID:26256560; (Segmentation:5-9 somites, expression assay) PMID:26256560; 75 more
- lamp1a: (Pharyngula:Prim-25, RT-PCR) PMID:31980602
- gpr22a: (Gastrula:Shield, RNA in situ) PMID:25335082
- kics2: (Segmentation:14-19 somites, RNA in situ) PMID:39824192; (Gastrula:Bud, RNA in situ) PMID:39824192; 4 more
- msmbl: (Larval:Protruding-mouth, RT-PCR) PMID:16631158; (Adult, RT-PCR) PMID:21575170
- arl6: (Hatching:Pec-fin, RT-PCR) PMID:20333246; (Gastrula:50%-epiboly, RNA in situ); 43 more
- gngt1 (G protein subunit gamma transducin 1): (Larval:Protruding-mouth, RNA-seq) PMID:33105605; (Segmentation:20-25 somites, RT-PCR) PMID:19786091; 2 more
- sb:eu906: (Gastrula:Germ-ring, RNA in situ); (Pharyngula:Prim-5, RNA in situ); 32 more
- fap: (Segmentation:5-9 somites, RT-PCR) PMID:33053358; (Larval:Day 6, RT-PCR) PMID:33053358; 5 more
- znfl1l: (Blastula:30%-epiboly, RNA in situ) PMID:28623229; (Gastrula:75%-epiboly, RNA in situ) PMID:28623229; 1 more
- si:rp71-1g18.1: (Segmentation:26+ somites, RNA in situ); (Gastrula:Germ-ring, RNA in situ); 32 more
- rxfp3.3a1: (Larval:Protruding-mouth, RT-PCR) PMID:25384467
- comta: (Larval:Days 21-29, RT-PCR) PMID:21371608; (Larval:Day 6, RT-PCR) PMID:34403568; 9 more
- smyhc2: (Hatching:Pec-fin, RT-PCR) PMID:31914689; (Juvenile:Days 30-44, RT-PCR) PMID:31914689; 10 more
- bmi1a: (Cleavage:64-cell, RNA in situ) PMID:27442247; (Pharyngula:Prim-5, RNA in situ) PMID:27442247; 6 more
- bmf1: (Gastrula:Shield, RT-PCR) PMID:16888646; (Segmentation:20-25 somites, RT-PCR) PMID:16888646; 23 more
- htr7a: (Larval:Day 5, RT-PCR) PMID:26822114; (Larval:Day 5, RT-PCR) PMID:32209227
- crygm2d15: (Juvenile:Days 30-44, RNA-seq) PMID:40649845
- ints8: (Cleavage:64-cell, RNA in situ); (Blastula:1k-cell, RNA in situ); 33 more
- nf1a: (Cleavage:4-cell, RNA in situ) PMID:19966217; (Larval:Protruding-mouth, western) PMID:22773753
- tars2: (Cleavage:4-cell, RT-PCR) PMID:37454282; (Pharyngula:Prim-5, RNA in situ) PMID:37454282; 7 more
- hcn1: (Larval:Protruding-mouth, RT-PCR) PMID:41053757
- crebbpb: (Hatching:Long-pec, RT-PCR) PMID:29399383; (Hatching:Long-pec, RT-PCR) PMID:26260685; 28 more
- wdr4: (Cleavage:64-cell, RNA in situ); (Cleavage:4-cell, RNA in situ); 32 more
- mt-nd4: (Pharyngula:Prim-5, expression assay) PMID:29486245; (Larval:Day 6, RT-PCR) PMID:36408801
- snord118b.2: (Larval:Protruding-mouth, RT-PCR) PMID:32359472; (Larval:Day 4, RT-PCR) PMID:32359472
- fra10ac1: (Segmentation:20-25 somites, RNA in situ); (Blastula:30%-epiboly, RNA in situ); 32 more
- map2k7: (Gastrula:Shield, RT-PCR) PMID:20564202; (Blastula:30%-epiboly, RT-PCR) PMID:20564202; 6 more
- best1: (Larval:Day 4, RT-PCR) PMID:27418134
- kcnk1b: (Larval:Protruding-mouth, RNA in situ) PMID:27103460
- pex5: (Hatching:Long-pec, RT-PCR) PMID:24552713; (Pharyngula:High-pec, RT-PCR) PMID:24552713; 5 more
- foxk1 (forkhead box K1): (Gastrula:50%-epiboly, RNA in situ); (Gastrula:Bud, RNA in situ); 32 more
- dmd: (Larval:Protruding-mouth, RT-PCR) PMID:18042440; (Larval:Protruding-mouth, RT-PCR) PMID:18459070; 19 more
- fmnl1b: (Gastrula:75%-epiboly, RNA in situ) PMID:23072729; (Segmentation:1-4 somites, RT-PCR) PMID:23072729; 34 more
- fetub: (Larval:Protruding-mouth, RT-PCR) PMID:16631158; (Adult, RT-PCR) PMID:16631158
- thap11: (Zygote:1-cell, RNA in situ); (Segmentation:20-25 somites, RNA in situ); 32 more
- actl6a: (Segmentation:26+ somites, RNA in situ); (Segmentation:5-9 somites, RNA in situ); 15 more
- hbs1l: (Cleavage:4-cell, RNA-seq) PMID:33600438; (Pharyngula:Prim-5, RNA-seq) PMID:33600438; 2 more
- ciroz: (Segmentation:10-13 somites, RT-PCR) PMID:39753129
- brsk2a: (Larval:Days 7-13, RT-PCR) PMID:35754711; (Pharyngula:Prim-5, RT-PCR) PMID:35754711; 8 more
- naa35: (Gastrula:Shield, RNA in situ) PMID:16484612; (Segmentation:14-19 somites, RNA in situ) PMID:16484612
- nudt12: (Blastula:Sphere, RNA in situ); (Blastula:256-cell, RNA in situ); 32 more
- magi1b: (Pharyngula:Prim-5, RT-PCR) PMID:25294025
- gbp4: (Pharyngula:Prim-5, RT-PCR) PMID:19779068
- sirt2: (Larval:Day 4, RT-PCR) PMID:38184705; (Larval:Days 14-20, RT-PCR) PMID:38184705; 2 more
- bmp1a: (Blastula:1k-cell, RNA in situ) PMID:16824737; (Blastula:1k-cell, RNA in situ) PMID:16518392; 61 more
- hs6st1b: (Cleavage:2-cell, RNA in situ) PMID:17075883
- krt1-19e: (Larval:Day 6, RT-PCR) PMID:40784650
- sox5: (Blastula:Sphere, RT-PCR) PMID:15981199; (Segmentation:20-25 somites, RT-PCR) PMID:15981199; 21 more
- bnip3: (Larval:Protruding-mouth, RT-PCR) PMID:30126845; (Larval:Protruding-mouth, RT-PCR) PMID:27171500; 1 more
- rap1ab: (Pharyngula:Prim-5, RT-PCR) PMID:31852685; (Zygote:1-cell, RT-PCR) PMID:31852685; 45 more
- mid1ip1b: (Gastrula:Shield, RT-PCR) PMID:26965374; (Gastrula:90%-epiboly, RNA in situ) PMID:19439512; 3 more
- clint1a (clathrin interactor 1a): (Pharyngula:Prim-25, RT-PCR) PMID:19570844
- bcl7a: (Larval:Protruding-mouth, RT-PCR) PMID:21468032; (Gastrula:Shield, RNA in situ); 5 more
- pcdh19: (Segmentation:26+ somites, RT-PCR) PMID:19615992; (Segmentation:14-19 somites, RT-PCR) PMID:19615992; 24 more
- ncstn: (Segmentation:5-9 somites, RT-PCR) PMID:25940938; (Gastrula:Germ-ring, RT-PCR) PMID:25940938; 26 more
- spo11 (SPO11 initiator of meiotic double stranded breaks): (Zygote:1-cell, RNA in situ); (Cleavage:2-cell, RNA in situ); 32 more
- sort1a: (Larval:Day 5, RNA-seq) PMID:40649845
- atp6ap1b: (Pharyngula:Prim-5, RT-PCR) PMID:23375000; (Pharyngula:Prim-5, RT-PCR) PMID:26254189; 13 more
- hoxb5a: (Pharyngula:Prim-5, RT-PCR) PMID:23554940
- nrxn3a: (Gastrula:Germ-ring, RT-PCR) PMID:17041151; (Pharyngula:Prim-5, RT-PCR) PMID:17041151; 35 more
- napba: (Cleavage:8-cell, RNA in situ) PMID:23725763; (Gastrula:Shield, RNA in situ) PMID:23725763; 1 more
- faah: (Pharyngula:Prim-5, RT-PCR) PMID:27623930; (Pharyngula:Prim-25, RT-PCR) PMID:27623930; 6 more
- alkbh1: (Segmentation:10-13 somites, RNA in situ); (Cleavage:32-cell, RNA in situ); 32 more
- mfsd12a: (Segmentation:10-13 somites, RNA in situ); (Gastrula:Shield, RNA in situ); 32 more
- kmt2d: (Pharyngula:Prim-25, RNA in situ); (Blastula:Oblong, RNA in situ); 47 more
- dmrt2b: (Gastrula:75%-epiboly, RT-PCR) PMID:19789708; (Gastrula:75%-epiboly, RT-PCR) PMID:18358846; 47 more
- mir26a-2: (Pharyngula:Prim-15, northern) PMID:22215807; (Blastula:256-cell, northern) PMID:22215807; 4 more
- sod2: (Segmentation:26+ somites, RT-PCR) PMID:19501168; (Cleavage:2-cell, RT-PCR) PMID:19501168; 46 more
- mstna: (Gastrula:Bud, RT-PCR) PMID:17289047; (Blastula:Sphere, RT-PCR) PMID:17289047; 22 more
- carnmt1: (Segmentation:10-13 somites, RNA in situ); (Gastrula:50%-epiboly, RNA in situ); 32 more
- si:ch211-251b21.1: (Pharyngula:Prim-5, RT-PCR) PMID:25294025
- dars1: (Larval:Day 4, RT-PCR) PMID:34172899; (Larval:Protruding-mouth, RT-PCR) PMID:34172899
- ccdc78: (Segmentation:26+ somites, RT-PCR) PMID:25139857; (Larval:Protruding-mouth, RT-PCR) PMID:22818856; 1 more
- mrpl49: (Pharyngula:Prim-15, RNA in situ); (Gastrula:90%-epiboly, RNA in situ); 32 more
- cdh15: (Larval:Days 7-13, RT-PCR) PMID:23705022; (Segmentation:20-25 somites, RT-PCR) PMID:14667409
- ftsj1: (Pharyngula:Prim-25, RNA in situ); (Blastula:Oblong, RNA in situ); 32 more
- ambra1a: (Cleavage:8-cell, RT-PCR) PMID:23348054; (Gastrula:Bud, RT-PCR) PMID:23348054; 44 more
- ppp3ccb: (Gastrula:Germ-ring, RNA in situ); (Pharyngula:High-pec, RNA in situ); 32 more
- kitlgb: (Segmentation:5-9 somites, RT-PCR) PMID:20200213; (Larval:Days 7-13, RT-PCR) PMID:34745433; 31 more
- rbm46 (RNA binding motif protein 46): (Gastrula:50%-epiboly, RT-PCR) PMID:41797481; (Zygote:1-cell, RNA in situ) PMID:33524105; 4 more
- gmnc: (Pharyngula:Prim-5, RT-PCR) PMID:26778655; (Segmentation:10-13 somites, RT-PCR) PMID:26778655; 3 more
- akt1: (Cleavage:4-cell, RNA in situ) PMID:23342113; (Cleavage:4-cell, RT-PCR) PMID:34206401; 3 more
- krt4: (Juvenile:Days 30-44, RT-PCR) PMID:37239418; (Hatching:Long-pec, RT-PCR) PMID:32764610; 5 more
- vtg6: (Cleavage:4-cell, mass spec) PMID:37914813
- ift22: (Segmentation:20-25 somites, RNA in situ); (Gastrula:Germ-ring, RNA in situ); 32 more
- tcf21: (Hatching:Long-pec, RT-PCR) PMID:21347725; (Larval:Protruding-mouth, RT-PCR) PMID:21347725; 10 more
- hnrnpdl: (Blastula:Sphere, RT-PCR) PMID:27235108
- mhc1lca: (Segmentation:5-9 somites, RNA in situ); (Blastula:512-cell, RNA in situ); 32 more
- tlr5b: (Gastrula:75%-epiboly, RT-PCR) PMID:16552074; (Segmentation:20-25 somites, RT-PCR) PMID:16552074; 8 more
- jam3b: (Segmentation:10-13 somites, RNA in situ) PMID:22815827; (Segmentation:10-13 somites, RNA in situ); 11 more
- kiaa0319: (Blastula:Sphere, RT-PCR) PMID:30950042; (Gastrula:Shield, RT-PCR) PMID:30950042; 14 more
- smpx: (Pharyngula:High-pec, RT-PCR) PMID:32197943; (Cleavage:4-cell, RNA in situ); 44 more
- eya2: (Larval:Protruding-mouth, RT-PCR) PMID:31127312
- nkx2-5: (Pharyngula:Prim-5, RT-PCR) PMID:18718462; (Pharyngula:Prim-5, RT-PCR) PMID:18661250; 15 more
- soat1: (Segmentation:26+ somites, RT-PCR) PMID:27936201; (Adult, RT-PCR) PMID:27936201; 35 more
- pomk: (Cleavage:4-cell, RNA in situ); (Pharyngula:Prim-15, RNA in situ); 33 more
- ier2a: (Larval:Protruding-mouth, RNA in situ) PMID:28747644
- ikbkg: (Gastrula:75%-epiboly, mass spec) PMID:16412219
- cul3a: (Segmentation:14-19 somites, RNA in situ); (Zygote:1-cell, RNA in situ); 32 more
- im:7163374: (Gastrula:50%-epiboly, RNA in situ); (Segmentation:1-4 somites, RNA in situ); 32 more
- mpx: (Pharyngula:Prim-5, RT-PCR) PMID:23554972; (Pharyngula:Prim-5, RT-PCR) PMID:20823231; 39 more
- akt2: (Zygote:1-cell, RNA in situ) PMID:28132765; (Gastrula:50%-epiboly, RNA in situ) PMID:28132765; 25 more
- myo7aa (myosin VIIAa): (Gastrula:90%-epiboly, RNA in situ) PMID:39081296; (Cleavage:4-cell, RNA in situ) PMID:39081296; 3 more
- zgc:113208: (Segmentation:14-19 somites, RNA in situ); (Cleavage:8-cell, RNA in situ); 32 more
- zgc:162239: (Larval:Day 4, RNA-seq) PMID:35460543
- bmp7a: (Gastrula:50%-epiboly, RNA in situ) PMID:28928283; (Blastula:30%-epiboly, RNA in situ) PMID:24332754; 10 more
- b3gat3: (Pharyngula:Prim-5, RNA in situ); (Blastula:512-cell, RNA in situ); 32 more
- chchd6a: (Blastula:30%-epiboly, RNA in situ); (Gastrula:75%-epiboly, RNA in situ); 32 more
- cpsf2 (cleavage and polyadenylation specific factor 2): (Segmentation:1-4 somites, RNA in situ); (Segmentation:5-9 somites, RNA in situ); 32 more
- itm2ba: (Segmentation:14-19 somites, RNA in situ); (Blastula:Oblong, RNA in situ); 32 more
- ptprfa: (Larval:Days 7-13, northern) PMID:11731262; (Pharyngula:Prim-5, northern) PMID:11731262; 8 more
- trim63b: (Blastula:1k-cell, RT-PCR) PMID:31669374; (Larval:Day 4, RT-PCR) PMID:31669374; 10 more
- msantd4: (Cleavage:32-cell, RT-PCR) PMID:35980103; (Segmentation:14-19 somites, RT-PCR) PMID:35980103; 14 more
- cox16: (Segmentation:26+ somites, RNA in situ); (Segmentation:1-4 somites, RNA in situ); 32 more
- zgc:112980: (Gastrula:Germ-ring, RNA in situ); (Cleavage:2-cell, RNA in situ); 33 more
- star: (Larval:Day 4, RT-PCR) PMID:18077507; (Pharyngula:Prim-15, RT-PCR) PMID:18077507; 10 more
- grk1a: (Larval:Protruding-mouth, RT-PCR) PMID:40429749; (Larval:Day 5, RT-PCR) PMID:37141637; 1 more
- cd247: (Larval:Day 6, RT-PCR) PMID:17719728
- lnc.tie1: (Blastula:Dome, RT-PCR) PMID:19880500; (Gastrula:50%-epiboly, RT-PCR) PMID:19880500; 31 more
- tshr: (Larval:Day 4, RT-PCR) PMID:37600710; (Larval:Protruding-mouth, RT-PCR) PMID:26478012
- sh3bp4a: (Gastrula:Germ-ring, RNA in situ); (Gastrula:Shield, RNA in situ); 4 more
- ltb4r2a: (Pharyngula:Prim-5, RT-PCR) PMID:25738285; (Pharyngula:Prim-5, RT-PCR) PMID:38097183; 5 more
- sh3bgrl2: (Hatching:Long-pec, RT-PCR) PMID:27233781; (Blastula:128-cell, RT-PCR) PMID:27233781; 36 more
